GO term: 8-oxo-GDP phosphatase activity
Species: Canis lupus familiaris
Database: Gene Ontology annotations
Description: Catalysis of the reaction 8-oxo-GDP + H2O = 8-oxo-GMP + phosphate.
Identifier: GO:0044716
Parent terms: is a nucleoside diphosphate phosphatase activity
Aspect: molecular function
Evidence codes: IBA biological aspect of ancestor; IEA electronic annotation

Genes annotated directly (1):
- NUDT18 (nudix hydrolase 18): enables, IBA; IEA
